Gene group: MicroRNA MIR7 family (MIR7)
Species: Homo sapiens
Database: HGNC gene groups
Description: References: PMID:18922890, PMID:22614005.
Identifier: HGNC group 1736
Parent terms: subgroup of MicroRNAs (MIR)

Members (3):
- MIR7-2 (microRNA 7-2)
- MIR7-1 (microRNA 7-1)
- MIR7-3 (microRNA 7-3)
